Disease: Gait, Broadened
Species: Homo sapiens
Database: DisGeNET, curated associations
UMLS: C0235000
Class: Finding

Associated genes (4):
- L1CAM (L1 cell adhesion molecule): score 0.30; CTD; 1 papers
- SOD1 (superoxide dismutase 1): score 0.30; CTD; 1 papers
- MSL3 (MSL complex subunit 3): score 0.30; CTD; 1 papers
- TTC19 (tetratricopeptide repeat domain 19): score 0.30; CTD; 1 papers
